Phenotype: decreased vasodilation
Species: Mus musculus
Database: Mouse Genome Informatics, Mammalian Phenotype annotations of single-gene genotypes
Description: less than the expected or normal widening of the lumen of the blood vessels
Identifier: MP:0005591
Synonyms: reduced vasodilation
Parent terms: is a abnormal vasodilation

Genes whose perturbation gives this phenotype (29):
- Apex1 (apurinic/apyrimidinic endonuclease 1): Apex1<tm1Cur>/Apex1<+> PMID:15472121
- Apoe (apolipoprotein E): Apoe<tm1Unc>/Apoe<tm1Unc> PMID:16051453; Apoe<tm1Unc>/Apoe<tm1Unc> PMID:19684185
- Appl1 (adaptor protein, phosphotyrosine interaction, PH domain and leucine zipper containing 1): Appl1<tm1Ymli>/Appl1<tm1Ymli> PMID:21926268
- Asl (argininosuccinate lyase): Asl<tm1Brle>/Asl<tm1Brle> PMID:22081021
- Bmal1 (basic helix-loop-helix ARNT like 1): Bmal1<tm1Bra>/Bmal1<tm1Bra> PMID:21799179
- Chrm3 (cholinergic receptor, muscarinic 3, cardiac): Chrm3<tm1Jwe>/Chrm3<tm1Jwe> PMID:15130910
- Cth (cystathionine gamma lyase): Cth<tm1Liwu>/Cth<tm1Liwu> PMID:18948540
- Dhfr (dihydrofolate reductase): Dhfr<orana>/Dhfr<+> PMID:26830229
- Ednrb (endothelin receptor type B): Ednrb<tm1.1Yko>/Ednrb<tm1.1Yko> PMID:16801484
- Ier3 (immediate early response 3): Ier3<tm1Mxw>/Ier3<tm1Mxw> PMID:19923449
- Irs1 (insulin receptor substrate 1): Irs1<tm1Tka>/Irs1<tm1Tka> PMID:12810606
- Irs2 (insulin receptor substrate 2): Irs2<tm1Tka>/Irs2<tm1Tka> PMID:12810606
- Kcnn4 (potassium intermediate/small conductance calcium-activated channel, subfamily N, member 4): Kcnn4<tm1Rklr>/Kcnn4<tm1Rklr> PMID:16873714
- Klk1 (kallikrein 1): Klk1<tm1Pmtn>/Klk1<tm1Pmtn> PMID:11226291; Klk1<tm1Pmtn>/Klk1<tm1Pmtn> PMID:12933530
- Nos3 (nitric oxide synthase 3, endothelial cell): Nos3<tm1Plh>/Nos3<tm1Plh> PMID:7545787; Nos3<tm1Unc>/Nos3<tm1Unc> PMID:11457755; Nos3<tm2.1Plh>/Nos3<tm2.1Plh> PMID:23291238
- P2ry6 (pyrimidinergic receptor P2Y, G-protein coupled, 6): P2ry6<tm1.1Brob>/P2ry6<tm1.1Brob> PMID:18523137
- Pdc (phosducin): Pdc<tm1Luhe>/Pdc<tm1Luhe> PMID:19959875
- Pecam1 (platelet/endothelial cell adhesion molecule 1): Pecam1<Gt(OST16303)Lex>/Pecam1<Gt(OST16303)Lex> PMID:16166207; Pecam1<Gt(OST16303)Lex>/Pecam1<Gt(OST16303)Lex> PMID:15890968
- Prkg1 (protein kinase, cGMP-dependent, type I): Prkg1<tm1Meme>/Prkg1<tm1Meme> PMID:18448676; Prkg1<tm1.1Arte>/Prkg1<tm1.1Arte> PMID:22245782
- Ptgdr (prostaglandin D receptor): Ptgdr<tm1Dgen>/Ptgdr<tm1Dgen> PMID:16617107; Ptgdr<tm1Dgen>/Ptgdr<+> PMID:16617107
- Ptk2b (PTK2 protein tyrosine kinase 2 beta): Ptk2b<tm1Okig>/Ptk2b<tm1Okig> PMID:17698736
- Ptprm (protein tyrosine phosphatase receptor type M): Ptprm<tm1Mfbg>/Ptprm<tm1Mfbg> PMID:15706045
- Ramp1 (receptor (calcitonin) activity modifying protein 1): Ramp1<tm1.1Tsuj>/Ramp1<tm1.1Tsuj> PMID:17923674
- Rgs2 (regulator of G-protein signaling 2): Rgs2<tm1Pngr>/Rgs2<tm1Pngr> PMID:22354966
- S100a1 (S100 calcium binding protein A1): S100a1<tm1Jhh>/S100a1<tm1Jhh> PMID:25395393
- Slc4a7 (solute carrier family 4, sodium bicarbonate cotransporter, member 7): Slc4a7<Gt(40G1)Cmhd>/Slc4a7<Gt(40G1)Cmhd> PMID:21947296
- Smad6 (SMAD family member 6): Smad6<tm1Glvn>/Smad6<tm1Glvn> PMID:10655064
- Timp3 (tissue inhibitor of metalloproteinase 3): Timp3<tm1Osya>/Timp3<tm1Osya> PMID:23524300
- Trpc4 (transient receptor potential cation channel, subfamily C, member 4): Trpc4<tm1Bni>/Trpc4<tm1Bni> PMID:11175743
